Organism: Sus scrofa
Source: Gene Ontology annotations
Aspect: molecular function
Evidence codes: IBA biological aspect of ancestor; IEA electronic annotation

Genes annotated directly (2):
- SLCO4A1 (solute carrier organic anion transporter family member 4A1): enables, IBA
- SLC16A2 (solute carrier family 16 member 2): enables, IBA; IEA

Genes annotated directly: enables, IEA (4):
SLC16A10 SLC17A4 SLC7A8 SLCO1C1

GO term: thyroid hormone transmembrane transporter activity
Enables the transfer of thyroid hormones from one side of a membrane to the other. Thyroid hormone are any of the compounds secreted by the thyroid gland, largely thyroxine and triiodothyronine.
Identifier: GO:0015349
Parent terms: is a secondary active transmembrane transporter activity
